B cell, Peripheral blood, Bladder Cancer
Homo sapiens, CellMarker 2.0

Cell Ontology: CL:0000236
Papers: Immunological Hallmarks for Clinical Response to BCG in Bladder Cancer. Frontiers in immunology 2021 (PMID 33584702)
Tissue: Peripheral blood
Condition: Bladder Cancer

Marker genes (1):
- CD19 (CD19 molecule): experiment (PMID 33584702)
